negative regulation of attachment of mitotic spindle microtubules to kinetochore
Schizosaccharomyces pombe, Gene Ontology annotations

Any process that stops, prevents or reduces the frequency, rate or extent of attachment of spindle microtubules to kinetochore involved in mitotic sister chromatid segregation.

Identifier: GO:1902424
Synonyms: down regulation of attachment of spindle microtubules to kinetochore involved in mitosis; down regulation of attachment of spindle microtubules to kinetochore involved in mitotic sister chromatid segregation; down regulation of attachment of spindle microtubules to mitotic chromosome; down-regulation of attachment of spindle microtubules to kinetochore involved in mitosis; down-regulation of attachment of spindle microtubules to kinetochore involved in mitotic sister chromatid segregation; down-regulation of attachment of spindle microtubules to mitotic chromosome
Parent terms: is a negative regulation of attachment of spindle microtubules to kinetochore; is a regulation of attachment of mitotic spindle microtubules to kinetochore
Regulates: negatively regulates attachment of mitotic spindle microtubules to kinetochore
Aspect: biological process
Evidence codes: IMP mutant phenotype

Genes annotated directly (1):
- cdc2 (cyclin-dependent protein kinase Cdk1/Cdc2): involved in, IMP PMID:22065639
